# molybdate ion export from vacuole

Organism: Candida albicans SC5314
Source: Gene Ontology annotations
Aspect: biological process
Evidence codes: IEA electronic annotation

The directed movement of molybdate ions out of the vacuole.

Genes annotated directly (1):
- CAALFM_C204500WA (DNA-binding ATPase): acts upstream of or within, IEA

Identifier: GO:0090414
Parent terms: is a molybdate ion transport; is a vacuolar transmembrane transport
